Disease: pyelonephritis
Species: Caenorhabditis elegans
Database: Alliance of Genome Resources disease annotations
Description: Inflammation of the KIDNEY involving the renal parenchyma (the NEPHRONS); KIDNEY PELVIS; and KIDNEY CALICES. It is characterized by ABDOMINAL PAIN; FEVER; NAUSEA; VOMITING; and occasionally DIARRHEA.
Identifier: DOID:11400
Synonyms: Necrotizing Pyelonephritis; Pyelonephritis, Acute Necrotizing
Parent terms: is a interstitial nephritis; is a pyelitis
Evidence codes: IEA electronic annotation

Associated genes (6):
- ZK287.4 (BPTI/Kunitz inhibitor domain-containing protein): marker via orthology, IEA based on AMBP (Hsa)
- dbl-1 (Protein dbl-1): marker via orthology, IEA based on Bmp7 (Rno)
- cytb-5.1 (Cytochrome b5): marker via orthology, IEA based on Cyb5a (Rno)
- tig-2 (TGF-beta family profile domain-containing protein): marker via orthology, IEA based on Bmp7 (Rno)
- mlt-11 (Papilin): marker via orthology, IEA based on AMBP (Hsa)
- acn-1 (Inactive angiotensin-converting enzyme-related protein): marker via orthology, IEA based on ACE (Hsa)
